# attachment of meiotic spindle microtubules to kinetochore

Organism: Rattus norvegicus
Source: Gene Ontology annotations
Aspect: biological process
Evidence codes: IEA electronic annotation; ISO sequence orthology

The cellular process in which spindle microtubules become physically associated with the proteins making up the kinetochore complex in meiosis.

Genes annotated directly (1):
- Knl1 (kinetochore scaffold 1): involved in, IEA; ISO

Identifier: GO:0051316
Synonyms: attachment of spindle microtubules to meiotic chromosome
Parent terms: is a attachment of spindle microtubules to kinetochore; is a meiotic cell cycle process; part of meiotic metaphase chromosome alignment
